Organism: Macaca mulatta
Source: Gene Ontology annotations
Aspect: biological process
Evidence codes: IEA electronic annotation

Genes annotated directly (2):
- PRKCE (protein kinase C epsilon): involved in, IEA
- RAB11FIP2 (RAB11 family interacting protein 2): involved in, IEA

GO term: TRAM-dependent toll-like receptor 4 signaling pathway
The series of molecular signals initiated by a ligand binding to a toll-like receptor 4 where the TRAM adaptor mediates transduction of the signal. Toll-like 4 receptors are pattern recognition receptors that bind bacterial lipopolysaccharide (LPS) to initiate an innate immune response.
Identifier: GO:0035669
Synonyms: TRAM-dependent TLR4 signaling pathway; TRAM-dependent toll-like receptor 4 signalling pathway
Parent terms: is a toll-like receptor 4 signaling pathway; is a TRAM-dependent toll-like receptor signaling pathway
